Organism: Homo sapiens
Source: Rat Genome Database disease ontology annotations (part 2 of 3)
Evidence codes: IAGP association of genotype and phenotype

Genes annotated directly, continued:
- NDUFV1 (NADH:ubiquinone oxidoreductase core subunit V1): IAGP from ClinVar PMID:28492532
- SMOC2: IAGP from ClinVar; IAGP from ClinVar PMID:28492532
- CPA1 (carboxypeptidase A1): IAGP from ClinVar PMID:25741868
- COL12A1: IAGP from ClinVar; IAGP from ClinVar PMID:28492532
- SERPINA1: IAGP from ClinVar; IAGP from ClinVar PMID:24033266
- PPP2R3A: IAGP from ClinVar; IAGP from ClinVar PMID:25741868
- TRAPPC9 (trafficking protein particle complex subunit 9): IAGP from ClinVar; IAGP from ClinVar PMID:25741868
- MYLK: IAGP from ClinVar; IAGP from ClinVar PMID:24033266
- HERC1: IAGP from ClinVar; IAGP from ClinVar PMID:28492532
- BRIP1: IAGP from ClinVar; IAGP from ClinVar PMID:11301010; IAGP from ClinVar PMID:11865300; 41 more
- ALDH7A1: IAGP from ClinVar; IAGP from ClinVar PMID:17576681
- CALM1: IAGP from ClinVar; IAGP from ClinVar PMID:28492532
- GSR (glutathione-disulfide reductase): IAGP from ClinVar; IAGP from ClinVar PMID:25741868
- FAS (Fas cell surface death receptor): IAGP from ClinVar PMID:28492532

Genes annotated directly: IAGP from ClinVar (6665):
A2ML1, A3GALT2, AAAS, AACS, AADAT, AAK1, AASDH, AASS, AATF, ABAT, ABCA1, ABCA10, ABCA12, ABCA13, ABCA2, ABCA3, ABCA5, ABCA7, ABCA8, ABCB10, ABCB11, ABCB5, ABCB6, ABCB7, ABCB8,
ABCC1, ABCC10, ABCC11, ABCC12, ABCC5, ABCC9, ABCD2, ABCD3, ABCE1, ABCF1, ABCG1, ABCG2, ABHD1, ABHD10, ABHD11, ABHD12, ABHD12B, ABHD17B, ABHD17C, ABHD18, ABHD3, ABHD4, ABI1, ABI3BP, ABL1,
ABL2, ABLIM1, ABLIM2, ABO, ABRAXAS1, ABTB2, ABTB3, AC097374.1, AC138649.1, ACAA1, ACACA, ACACB, ACAD8, ACAD9, ACADVL, ACAN, ACAP1, ACAP2, ACAP3, ACAT1, ACBD4, ACBD6, ACCS, ACE, ACE2,
ACER3, ACIN1, ACLY, ACOT11, ACOT7, ACOT9, ACOX2, ACOX3, ACP2, ACP6, ACRBP, ACSF2, ACSL1, ACSL3, ACSM4, ACSM5, ACSS1, ACTL6A, ACTMAP, ACTN1, ACTN2, ACTR10, ACTR1B, ACTR2, ACVR1,
ACVR2A, ACYP1, ADAM11, ADAM12, ADAM19, ADAM23, ADAM32, ADAM9, ADAMTS1, ADAMTS12, ADAMTS14, ADAMTS15, ADAMTS16, ADAMTS17, ADAMTS2, ADAMTS4, ADAMTS5, ADAMTSL1, ADAMTSL3, ADAMTSL5, ADAR, ADARB1, ADAT1, ADCK2, ADCK5,
ADCY1, ADCY10, ADCY2, ADCY3, ADCY4, ADCY5, ADCY9, ADCYAP1, ADD3, ADGB, ADGRA3, ADGRB1, ADGRB3, ADGRD1, ADGRE1, ADGRE2, ADGRE5, ADGRG6, ADGRG7, ADGRL1, ADGRL2, ADGRL3, ADGRL4, ADH1C, ADIPOR1,
ADIPOR2, ADISSP, ADK, ADPRH, ADPRHL1, ADPRS, ADSS1, ADSS2, AEBP1, AEN, AFAP1, AFAP1L1, AFAP1L2, AFDN, AFF1, AFF2, AFG1L, AFG3L2, AFMID, AFTPH, AGA, AGAP3, AGAP5, AGBL1, AGBL2,
AGBL4, AGBL5, AGFG1, AGGF1, AGK, AGO1, AGO2, AGO3, AGPAT3, AGPAT4, AGPS, AGTRAP, AHCYL2, AHI1, AHI1-DT, AIF1, AJAP1, AJUBA, AK5, AK7, AK8, AK9, AKAP1, AKAP10, AKAP11,
AKAP12, AKAP13, AKAP6, AKAP7, AKAP8, AKAP8L, AKNA, AKNAD1, AKR1A1, AKR1B1, AKR7A2, AKR7A3, AKR7L, AKT2, AL021937.1, ALAD, ALAS1, ALDH16A1, ALDH18A1, ALDH1A1, ALDH1L1, ALDH1L2, ALDH2, ALDH3B2, ALDH4A1,
ALDH5A1, ALDH9A1, ALG1, ALG10B, ALG11, ALG13, ALG3, ALG9, ALKAL2, ALKBH3, ALKBH7, ALMS1, ALOX15, ALOX5, ALPK1, ALS2, ALS2CL, AMBRA1, AMD1, AMDHD2, AMFR, AMPD1, AMY2B, AMZ1, ANAPC1,
ANAPC15, ANAPC4, ANAPC5, ANGEL2, ANGPT1, ANGPTL5, ANK2, ANK3, ANKAR, ANKDD1A, ANKDD1B, ANKIB1, ANKLE2, ANKMY1, ANKRD10, ANKRD12, ANKRD13A, ANKRD13C, ANKRD16, ANKRD17, ANKRD18A, ANKRD18B, ANKRD2, ANKRD22, ANKRD27,
ANKRD30A, ANKRD30B, ANKRD34C, ANKRD36, ANKRD44, ANKRD50, ANKRD54, ANKRD6, ANKS1A, ANLN, ANO1, ANO2, ANO3, ANO4, ANO5, ANO7, ANO9, ANOS1, ANP32A, ANP32E, ANPEP, ANTXR1, ANTXRL, ANXA2, ANXA3,
ANXA4, ANXA5, ANXA6, AOAH, AOX1, AP1G1, AP1M2, AP1S2, AP2A1, AP2A2, AP2B1, AP2M1, AP2S1, AP3D1, AP3M2, AP4E1, AP4M1, AP4S1, AP5M1, APBA2, APBA3, APBB2, APBB3, APCDD1, APEX1,
APH1B, APIP, APLP1, APLP2, APMAP, APOBEC2, APOBEC3D, APOBR, APOL2, APOL4, APOL5, APOLD1, APPL1, APPL2, APRT, APTX, AQP11, AQP12B, AQR, AR, ARAF, ARAP3, ARB2A, AREL1, ARF1,
ARFGAP1, ARFGAP2, ARFGAP3, ARFGEF1, ARFGEF2, ARFGEF3, ARFIP1, ARHGAP1, ARHGAP10, ARHGAP11B, ARHGAP18, ARHGAP23, ARHGAP26, ARHGAP27, ARHGAP29, ARHGAP31, ARHGAP32, ARHGAP35, ARHGAP39, ARHGAP4, ARHGAP40, ARHGAP42, ARHGAP45, ARHGAP9, ARHGDIA,
ARHGDIB, ARHGEF1, ARHGEF10L, ARHGEF11, ARHGEF12, ARHGEF15, ARHGEF17, ARHGEF18, ARHGEF19, ARHGEF2, ARHGEF26, ARHGEF28, ARHGEF33, ARHGEF38, ARHGEF40, ARHGEF7, ARID1A, ARID1B, ARID3A, ARID3B, ARID4A, ARID4B, ARID5B, ARIH1, ARIH2,
ARL10, ARL14EP, ARL3, ARL5A, ARL5B, ARL6IP1, ARL6IP6, ARL8B, ARMC1, ARMC3, ARMC5, ARMC6, ARMC7, ARMC9, ARMCX1, ARMCX2, ARMCX4, ARMH1, ARMH3, ARMH4, ARNT, ARNT2, ARPC1A, ARPC1B, ARPC2,
ARPC3, ARPP19, ARRB1, ARRDC1, ARRDC3, ARSB, ARSD, ARSF, ARSH, ARSK, ART3, ARVCF, ASAP1, ASAP2, ASAP3, ASB11, ASB2, ASB4, ASB6, ASB7, ASB9, ASCC1, ASCC2, ASCC3, ASGR1,
ASGR2, ASH1L, ASH2L, ASIC3, ASIC5, ASL, ASMT, ASMTL, ASPG, ASPH, ASPHD1, ASPHD2, ASPM, ASPSCR1, ASS1, ASTE1, ASTN1, ATAD2, ATAD2B, ATAD3A, ATAD5, ATAT1, ATCAY, ATF2, ATF6,
ATF7IP2, ATG13, ATG16L1, ATG16L2, ATG2A, ATG2B, ATG3, ATG4A, ATG4B, ATG4C, ATG4D, ATG7, ATG9B, ATIC, ATOSA, ATP10A, ATP10D, ATP11A, ATP11B, ATP13A1, ATP13A2, ATP13A3, ATP13A4, ATP13A5, ATP1A4,
ATP1B1, ATP1B3, ATP1B4, ATP23, ATP2C2, ATP5F1B, ATP5F1C, ATP5MC2, ATP5MJ, ATP5PB, ATP6AP1, ATP6V0A1, ATP6V0A2, ATP6V0B, ATP6V0E2, ATP6V1B2, ATP6V1C1, ATP6V1C2, ATP6V1E1, ATP6V1E2, ATP6V1H, ATP7A, ATP8A1, ATP8A2, ATP8B2,
ATP8B3, ATP8B4, ATP9A, ATP9B, ATPAF1, ATRN, ATRX, ATXN10, ATXN2, ATXN2L, ATXN3, ATXN7L1, ATXN7L2, ATXN7L3, AUH, AURKA, AURKAIP1, AURKB, AUTS2, AVEN, AVL9, AVP, AVPI1, AWAT2, AXDND1,
AXIN1, AXIN2, AXL, AZI2, AZIN1, AZU1, B2M, B3GALNT1, B3GNT4, B4GALNT1, B4GALNT3, B4GALNT4, B4GALT1, BABAM1, BABAM2, BACE1, BACE2, BACH1, BACH2, BAG6, BAIAP2, BAIAP2L2, BAIAP3, BAK1, BALR6,
BANF1, BANP, BASP1, BAX, BAZ1A, BAZ1B, BAZ2B, BBOF1, BBS1, BBS10, BBS2, BCAR1, BCAR3, BCAS1, BCAT2, BCKDK, BCL11B, BCL2L11, BCL3, BCLAF1, BCLAF3, BCORL1, BCR, BDP1, BECN1,
BEGAIN, BEND3, BET1L, BEX2, BEX5, BFAR, BFSP1, BGN, BICD1, BICDL1, BICRA, BID, BIK, BIN1, BIN3, BIRC6, BIRC7, BKGD, BLM, BLMH, BLOC1S2, BLTP1, BLTP2, BLTP3A, BLTP3B,
BLVRB, BLZF1, BMAL1, BMF, BMP2, BMP5, BMPR1B, BMPR2, BNIP1, BNIPL, BOC, BOD1, BOD1L1, BOK, BOP1, BORA, BPHL, BPI, BPIFA1, BPIFA2, BPIFB1, BPIFB2, BPTF, BRD2, BRD3,
BRD4, BRD7, BRD8, BRDT, BRI3, BRICD5, BRME1, BRMS1, BRMS1L, BROX, BRPF1, BRPF3, BRS3, BRSK1, BRWD1, BSG, BSN, BST1, BST2, BTAF1, BTBD19, BTBD2, BTBD3, BTBD8, BTF3,
BTK, BTN3A1, BTN3A2, BTNL3, BTNL8, BTRC, BUB1, BUB1B, BUB3, BUD13, BUD23, BZW2, C10orf143, C10orf88, C10orf90, C12orf42, C12orf56, C12orf57, C12orf75, C14orf39, C15orf40, C16orf46, C16orf54, C16orf89, C18orf61,
C19orf47, C1GALT1, C1orf105, C1orf198, C1orf220, C1orf54, C1QBP, C1QTNF1, C1S, C2, C20orf204, C20orf96, C2CD2L, C2CD3, C2CD4D-AS1, C2CD5, C2orf42, C2orf66, C2orf72, C2orf76, C3, C3orf52, C4orf33, C5, C5orf22,
C6orf89, C7, C8G, C8orf33, C8orf58, C8orf74, C9orf43, C9orf72, C9orf78, CA12, CA14, CA2, CA4, CABIN1, CABP1, CABYR, CACFD1, CACHD1, CACNA1A, CACNA1B, CACNA1C, CACNA1D, CACNA1F, CACNA1G, CACNA1H,
CACNA1S, CACNA2D2, CACNA2D3, CACNB2, CACNB3, CACNG4, CACTIN, CACTIN-AS1, CACUL1, CADM1, CADM2, CADM4, CADPS2, CALB1, CALCOCO2, CALHM2, CALML4, CALN1, CALR, CAMK1D, CAMK2B, CAMKK1, CAMKK2, CAMKMT, CAMP,
CAMSAP1, CAMSAP2, CAMSAP3, CAND1, CAND2, CANX, CAP1, CAP2, CAPN1, CAPN10, CAPN13, CAPN14, CAPN15, CAPN2, CAPN3, CAPN5, CAPN7, CAPN8, CAPN9, CAPRIN1, CAPRIN2, CAPS2, CAPZA1, CAPZA2, CAPZB,
CARD10, CARD11, CARD14, CARD9, CARM1, CARMIL1, CARMIL2, CARMIL3, CARNMT1, CARS1, CASC3, CASD1, CASKIN1, CASKIN2, CASP1, CASP2, CASP3, CASP5, CASP9, CASQ1, CASQ2, CAST, CASZ1, CATSPERB, CATSPERD,
CATSPERE, CATSPERT, CBFA2T2, CBFB, CBL, CBLB, CBLC, CBS, CBX3, CBX7, CBY1, CBY2, CC2D1B, CCAR1, CCDC102A, CCDC106, CCDC112, CCDC12, CCDC120, CCDC122, CCDC124, CCDC125, CCDC13, CCDC14, CCDC141,
CCDC146, CCDC149, CCDC154, CCDC159, CCDC163, CCDC170, CCDC171, CCDC172, CCDC186, CCDC27, CCDC3, CCDC40, CCDC51, CCDC6, CCDC61, CCDC62, CCDC66, CCDC7, CCDC77, CCDC82, CCDC83, CCDC85A, CCDC88A, CCDC88B, CCDC9,
CCDC93, CCDC9B, CCHCR1, CCN4, CCNA2, CCNB1, CCNB2, CCNDBP1, CCNF, CCNG1, CCNG2, CCNI2, CCNL1, CCNL2, CCNQ, CCNT2, CCT2, CCT3, CCT4, CCT6A, CCT6B, CCT7, CCT8, CD101, CD109,
CD151, CD163, CD163L1, CD164, CD19, CD1A, CD1D, CD2, CD22, CD226, CD244, CD27-AS1, CD276, CD2AP, CD2BP2, CD300C, CD33, CD36, CD40LG, CD44, CD46, CD47, CD58, CD6, CD72,
CD79A, CD80, CD86, CD99, CDA, CDADC1, CDC123, CDC14A, CDC14B, CDC16, CDC23, CDC26, CDC27, CDC37, CDC37L1, CDC42BPA, CDC42BPB, CDC42BPG, CDC42EP1, CDC45, CDC50A, CDC5L, CDC6, CDC73, CDCA2,
CDCA3, CDCA7, CDCA8, CDCP1, CDH10, CDH13, CDH17, CDH19, CDH20, CDH23, CDH24, CDH3, CDH4, CDH7, CDHR2, CDHR3, CDK1, CDK11B, CDK12, CDK15, CDK16, CDK17, CDK18, CDK19, CDK2,
CDK2AP1, CDK5, CDK5RAP1, CDK5RAP2, CDK5RAP3, CDK7, CDK8, CDKAL1, CDKL2, CDKL4, CDKN1B, CDON, CDR2L, CDRT15, CDS1, CDS2, CDYL, CDYL2, CEACAM19, CEBPE, CECR2, CELA1, CELA2B, CELF1, CELF2,
CELF5, CELSR1, CELSR2, CELSR3, CEMIP2, CENPA, CENPC, CENPE, CENPF, CENPI, CENPK, CENPL, CENPP, CENPX, CEP120, CEP131, CEP162, CEP170, CEP170B, CEP19, CEP192, CEP20, CEP295, CEP350, CEP41,
CEP43, CEP55, CEP57, CEP57L1, CEP68, CEP70, CEP72, CEP89, CEP95, CEPT1, CERCAM, CERK, CERS2, CERS5, CETN2, CETN3, CETP, CFAP126, CFAP144, CFAP20, CFAP221, CFAP263, CFAP36, CFAP418-AS1, CFAP43,
CFAP45, CFAP46, CFAP47, CFAP52, CFAP53, CFAP57, CFAP61, CFAP70, CFAP73, CFAP74, CFAP92, CFDP1, CFL1, CGAS, CGB8, CGGBP1, CGNL1, CGREF1, CGRRF1, CHAC1, CHADL, CHAF1A, CHAF1B, CHCHD2, CHCHD4,
CHCHD6, CHCHD7, CHD1, CHD2, CHD4, CHD6, CHD8, CHD9, CHDH, CHERP, CHFR, CHI3L1, CHIT1, CHKA, CHKB-DT, CHLSN, CHM, CHMP1A, CHMP2A, CHMP6, CHMP7, CHN2, CHODL, CHORDC1, CHPT1,
CHRD, CHRDL1, CHRDL2, CHRNA6, CHRNB1, CHRNE, CHST1, CHST10, CHST11, CHST6, CHSY3, CHTF18, CHTOP, CHUK, CIAO3, CIAPIN1, CIBAR2, CIDEA, CILK1, CILP2, CIMAP2, CIMAP3, CIMIP2C, CINP, CIRBP,
CIRSR, CIT, CITED2, CIZ1, CKAP5, CLASP2, CLASRP, CLC, CLCN1, CLCN2, CLCN3, CLCN5, CLCN6, CLCNKA, CLDN10, CLEC12A, CLEC16A, CLEC17A, CLEC18A, CLEC19A, CLEC2D, CLEC4C, CLEC4F, CLEC5A, CLGN,
CLHC1, CLIC1, CLIC4, CLIC6, CLIP1, CLIP4, CLK3, CLMB, CLMN, CLN3, CLNK, CLPSL1, CLPTM1, CLPTM1L, CLSPN, CLSTN1, CLSTN2, CLSTN3, CLTC, CLTCL1, CLUH, CLUL1, CMA1, CMC2, CMC4,
CMIP, CMPK1, CMSS1, CMTR1, CMYA5, CNBP, CNDP2, CNEP1R1, CNGA4, CNGB1, CNIH1, CNIH4, CNKSR1, CNKSR2, CNN2, CNNM1, CNNM3, CNOT1, CNOT10, CNOT12, CNOT3, CNOT6L, CNOT7, CNOT8, CNTLN,
CNTN3, CNTNAP1, CNTRL, CNTROB, COA1, COA6, COA8, COASY, COBL, COBLL1, COG2, COG3, COG4, COG5, COG7, COG8, COIL, COL11A1, COL14A1, COL15A1, COL16A1, COL17A1, COL18A1, COL20A1, COL22A1,
COL24A1, COL25A1, COL26A1, COL28A1, COL3A1, COL4A5, COL5A1, COL5A2, COL5A3, COL6A1, COLEC11, COLGALT1, COLGALT2, COLQ, COMMD4, COMMD5, COMMD9, COMP, COP1, COPA, COPB2, COPE, COPG1, COPG2, COPS3,
COPS4, COPS5, COPS7B, COPS8, COPZ1, COQ10A, COQ10B, COQ2, COQ6, CORO1C, CORO6, COTL1, COX10, COX15, COX18, COX5B, COX6B1, COX6C, COX7A2, COXFA4L3, CP, CPA4, CPA5, CPAMD8, CPAP,
CPEB3, CPEB4, CPNE1, CPNE3, CPNE4, CPNE5, CPNE7, CPNE8, CPNE9, CPO, CPOX, CPPED1, CPS1, CPSF1, CPSF2, CPSF3, CPSF4L, CPSF6, CPT1A, CPTP, CPVL, CPXM2, CR1, CR1L, CR2,
CRABP1, CRACD, CRACDL, CRACR2B, CRAT, CRB2, CRB3, CREB3, CREB3L1, CREB3L2, CREB3L4, CREB5, CREBBP, CREBRF, CRELD2, CREM, CRHR2, CRIP2, CRIP3, CRISP1, CRISPLD1, CRISPLD2, CRLF3, CRLS1, CROCC,
CROT, CRTAC1, CRTAM, CRTC1, CRTC2, CRYBG1, CRYBG2, CRYBG3, CRYGN, CRYL1, CRYZ, CRYZL1, CSAD, CSAG1, CSE1L, CSF1, CSF2RA, CSF3R, CSK, CSMD1, CSMD2, CSMD3, CSNK1A1, CSNK1G1, CSNK2A1,
CSNK2A2, CSPG4, CSPG5, CSPP1, CSRP2, CST7, CST9, CSTF2, CSTPP1, CTBP1, CTC1, CTCF, CTCFL, CTDSP1, CTHRC1, CTNNAL1, CTNNB1, CTNNBL1, CTNND2, CTPS2, CTR9, CTSC, CTSL, CTSV, CTSW,
CTSZ, CTTN, CTTNBP2, CTTNBP2NL, CTU2, CUBN, CUL1, CUL2, CUL4A, CUL4B, CUL7, CUL9, CUTC, CUX1, CUX2, CWC15, CWC22, CWC27, CWF19L2, CWH43, CXADR, CXCL1, CXCL12, CXCL14, CXXC1,
CYB561, CYB561D1, CYB5D2, CYB5R1, CYBB, CYC1, CYCS, CYFIP1, CYFIP2, CYP11A1, CYP26A1, CYP27A1, CYP2A13, CYP2A6, CYP2A7, CYP2C8, CYP2J2, CYP2S1, CYP39A1, CYP4B1, CYP4F12, CYP4F22, CYP4Z1, CYP51A1, CYREN,
CYRIA, CYRIB, CYSLTR1, CYTH2, DAAM1, DACH1, DACH2, DAD1, DAGLA, DALRD3, DAND5, DAPK1, DAPK2, DAPP1, DARS1, DAZAP1, DBF4B, DBI, DBN1, DBNL, DCAF11, DCAF12L1, DCAF13, DCAF15, DCAF6,
DCAF8, DCAKD, DCD, DCDC1, DCDC2, DCK, DCLK2, DCP1A, DCP2, DCPH1, DCPS, DCST1, DCT, DCTN5, DCTN6, DCUN1D2, DCUN1D4, DCX, DDAH2, DDB1, DDHD2, DDIAS, DDIT4L, DDR1, DDX1,
DDX10, DDX12B, DDX17, DDX18, DDX19B, DDX20, DDX21, DDX24, DDX27, DDX31, DDX39A, DDX3X, DDX41, DDX42, DDX43, DDX46, DDX47, DDX5, DDX50, DDX51, DDX52, DDX54, DDX56, DDX59, DDX60,
DDX60L, DEAF1, DECR1, DEF6, DEF8, DEFB1, DEK, DENND11, DENND1A, DENND1B, DENND2B, DENND2D, DENND3, DENND4A, DENND4B, DENND4C, DENND5B, DENR, DEPDC1B, DEPDC4, DERA, DERL1, DERL2, DES, DEUP1,
DFFB, DGAT2, DGCR2, DGCR5, DGCR8, DGKB, DGKD, DGKG, DGKH, DGKI, DGKQ, DGKZ, DGLUCY, DGUOK, DHDDS, DHFR, DHRS13, DHRS2, DHRS4L2, DHRSX, DHTKD1, DHX30, DHX34, DHX36, DHX37,
DHX38, DHX40, DHX57, DHX58, DHX8, DHX9, DIABLO, DIAPH3, DIDO1, DIMT1, DIP2A, DIP2B, DIP2C, DIPK1B, DISP2, DISP3, DKC1, DKKL1, DLEC1, DLEU2, DLG1, DLG3, DLG4, DLG5, DLGAP4,
DLGAP5, DLL4, DLST, DMAP1, DMD, DMGDH, DMKN, DMPK, DMRT3, DMWD, DMXL1, DMXL2, DNAAF1, DNAAF10, DNAAF11, DNAAF19, DNAAF5, DNAAF8, DNAAF9, DNAH1, DNAH10, DNAH11, DNAH12, DNAH14, DNAH17,
DNAH2, DNAH3, DNAH5, DNAH6, DNAH7, DNAH8, DNAI7, DNAJA2, DNAJA3, DNAJA4, DNAJB1, DNAJB12, DNAJB13, DNAJC1, DNAJC10, DNAJC11, DNAJC15, DNAJC16, DNAJC17, DNAJC18, DNAJC21, DNAJC22, DNAJC4, DNAJC5G, DNAJC7,
DNAJC8, DNAL4, DNASE1L1, DNHD1, DNLZ, DNMT3A, DNMT3L, DNPEP, DNTTIP1, DOCK1, DOCK10, DOCK11, DOCK2, DOCK3, DOCK4, DOCK5, DOCK6, DOCK8, DOCK9, DOK1, DOK2, DOK3, DOLPP1, DONSON, DOP1A,
DOP1B, DOT1L, DPH2, DPH6, DPH7, DPM3, DPP10, DPP3, DPP4, DPP7, DPP8, DPP9, DPY19L1, DPY19L2, DPY19L3, DPY19L4, DPYSL4, DQX1, DR1, DRAM1, DRAM2, DRAXIN, DRC11, DRC2, DRC3,
DRC7, DRC9, DRG1, DROSHA, DSC3, DSG3, DSN1, DST, DSTN, DSTYK, DTL, DTNB, DTNBP1, DTX1, DTX3, DUOX1, DUS1L, DUSP1, DUSP12, DUSP15, DUSP19, DUSP22, DUSP4, DVL3, DYNC1H1,
DYNC1I1, DYNC1I2, DYNC2H1, DYNC2I1, DYNC2LI1, DYNLL1, DYNLL2, DYNLT3, DYRK1A, DYRK1B, DZANK1, DZIP1, DZIP3, E2F1, E2F5, E2F6, E4F1, EAPP, EBAG9, EBI3, EBNA1BP2, EBP, ECD, ECH1, ECHS1,
ECI1, ECPAS, ECSIT, ECT2, ECT2L, EDA, EDC4, EDEM1, EDEM3, EDF1, EDNRA, EEF1A2, EEF1AKMT3, EEF1D, EEF1G, EEF2K, EEF2KMT, EEIG2, EEPD1, EFCAB13, EFCAB5, EFCC1, EFEMP1, EFEMP2, EFHC2,
EFL1, EFNA1, EFNA5, EFNB3, EFR3A, EFTUD2, EGF, EGFL7, EGFLAM, EGR1, EHD3, EHMT1, EIF1B, EIF2AK1, EIF2AK2, EIF2AK4, EIF2B1, EIF2B2, EIF2B5, EIF2D, EIF2S3, EIF3A, EIF3B, EIF3I, EIF3K,
EIF3L, EIF4A2, EIF4A3, EIF4B, EIF4E2, EIF4ENIF1, EIF4G2, EIF4G3, EIF5A, EIF5A2, EIF5B, EIF6, EIPR1, ELAC2, ELAPOR1, ELAPOR2, ELAVL2, ELAVL3, ELL, ELMO2, ELOC, ELOVL1, ELOVL5, ELP1, ELP2,
ELP6, EMC10, EMC2, EMC3, EMC4, EMC9, EMCN, EME1, EMG1, EMID1, EMILIN1, EMILIN2, EMILIN3, EML2, EML4, EML6, EMSY, ENC1, ENO1, ENO3, ENOSF1, ENPEP, ENSA, ENTPD2, ENTPD4,
ENTPD5, ENTPD6, ENTPD7, ENTPD8, ENTREP1, ENTREP3, ENY2, EOLA1, EOLA1-DT, EOLA2, EP400, EPB41, EPB41L3, EPB41L4A, EPB41L4B, EPB41L5, EPC1, EPCIP-AS1, EPG5, EPHA1, EPHA10, EPHA2, EPHA7, EPHA8, EPHB1,
EPHB3, EPHB6, EPHX2, EPHX3, EPN1, EPN2, EPN3, EPOR, EPRS1, EPS15, EPS15L1, EPS8L1, EPSTI1, ERAL1, ERAP1, ERBB3, ERBIN, ERC1, ERCC1, ERCC6, ERCC6L2, ERCC8, ERG, ERG28, ERGIC2,
ERGIC3, ERH, ERI1, ERI2, ERI3, ERICH1, ERICH3, ERLIN1, ERMP1, ERN1, ERO1A, ERO1B, ERP44, ERRFI1, ESCO1, ESF1, ESPL1, ESRP1, ESS2, ESYT1, ESYT2, ESYT3, ETF1, ETFBKMT, ETFDH,
ETFRF1, ETNK2, ETV1, ETV3L, ETV4, ETV5, ETV6, ETV7, EVC, EVI5, EVPL, EXD1, EXD3, EXOC1, EXOC2, EXOC3L2, EXOC4, EXOC5, EXOC6, EXOC6B, EXOG, EXOSC10, EXOSC2, EXOSC9, EXTL1,
EXTL3, EYA4, EYS, EZH2, F10, F11R, F13A1, F2R, F3, F5, FA2H, FAABTP, FAAH2, FAAP20, FAAP24, FADS1, FAF1, FAF2, FAIM, FAM114A2, FAM117A, FAM120B, FAM131A, FAM135A, FAM135B,
FAM13A, FAM13B, FAM161A, FAM162B, FAM169A, FAM170A, FAM171B, FAM174B, FAM174C, FAM182A, FAM182B, FAM184A, FAM186A, FAM193A, FAM193B, FAM194C, FAM204A, FAM222A, FAM227B, FAM234A, FAM241B, FAM32A, FAM3A, FAM50A, FAM53A,
FAM66C, FAM66E, FAM81A, FAM81B, FAM91A1, FAM95A, FAM95C, FANCA, FANCE, FANCL, FANK1, FAR1, FAR2P4, FARP1, FARP2, FARS2, FARSB, FASN, FASTK, FASTKD1, FASTKD4, FAT3, FAT4, FATE1, FBF1,
FBH1, FBL, FBLIM1, FBLN1, FBN2, FBN3, FBRSL1, FBXL13, FBXL15, FBXL17, FBXL19, FBXL2, FBXL20, FBXO11, FBXO15, FBXO16, FBXO17, FBXO2, FBXO21, FBXO22, FBXO25, FBXO3, FBXO31, FBXO33, FBXO38,
FBXO39, FBXO4, FBXO46, FBXO5, FBXO6, FBXO8, FBXW10, FBXW11, FBXW5, FBXW7, FBXW8, FCER1G, FCF1, FCGBP, FCGR2C, FCGR3A, FCHO1, FCHO2, FCHSD1, FCHSD2, FCN3, FCRL3, FCRL5, FCSK, FDCSP,
FDFT1, FDPS, FEN1, FER, FERMT2, FERMT3, FEZ2, FGD1, FGD3, FGD5, FGF18, FGF8, FGFR1, FGFR2, FGFR3, FGFR4, FHAD1, FHIP1A, FHIP1B, FHIP2A, FHIP2B, FHOD1, FHOD3, FIG4, FIGLA,
FIRRM, FIZ1, FKBP10, FKBP15, FKBP1B, FKBP3, FKBP5, FKBP7, FLACC1, FLI1, FLII, FLJ36000, FLNA, FLT1, FLT3, FLT4, FLVCR1, FLYWCH1, FMN1, FMN2, FMNL1, FMO3, FMO4, FMO5, FMR1,
FN3KRP, FNBP1, FNBP1L, FNBP4, FNDC1, FNDC3A, FOLH1, FOLR2, FOS, FOXA1, FOXJ3, FOXK1, FOXK2, FOXN4, FOXP1, FOXP2, FOXP3, FPGS, FREM1, FRG1, FRK, FRMD3, FRMD8, FRMPD2, FRRS1,
FRS3, FRY, FRYL, FSCN3, FSD1L, FSIP1, FSTL4, FTCD, FTL, FTSJ1, FTSJ3, FUBP3, FUCA1, FUNDC2, FURIN, FUT7, FUZ, FXN, FXR2, FXYD3, FYB1, FYB2, FYCO1, FYN, FYTTD1,
FZD10-AS1, FZD3, FZD6, FZR1, G2E3, G3BP1, G3BP2, GAA, GABARAP, GABARAPL1, GABARAPL2, GABBR1, GABPA, GABPB2, GABRR3, GAD2, GADD45A, GAK, GAL3ST4, GALE, GALM, GALNS, GALNT1, GALNT11, GALNT14,
GALNT17, GALNT2, GALNT8, GALNT9, GALNTL6, GANAB, GANC, GAP43, GAPDH, GAPDHS, GAPVD1, GARIN1B, GARNL3, GARRE1, GARS1, GARS1-DT, GART, GAS2L3, GAS6, GAS7, GASK1A, GASK1B, GATA6, GATAD2B, GATB,
GBF1, GBP1, GBP3, GBP5, GCAT, GCC2, GCFC2, GCN1, GCNA, GCNT3, GDAP1, GDI1, GDPD1, GDPD3, GDPD5, GEM, GEMIN5, GEMIN6, GEN1, GET4, GFER, GFI1, GFM2, GFPT1, GFPT2,
GFRA1, GFRA3, GGA1, GGA2, GGA3, GGCT, GGCX, GHITM, GID4, GIGYF1, GIMAP6, GINM1, GINS1, GINS2, GIPC1, GIPR, GIT2, GJA5, GK, GKAP1, GLB1, GLB1L2, GLDN, GLG1, GLI1,
GLIS1, GLIS2, GLIS3, GLMP, GLOD4, GLP1R, GLRA3, GLRX, GLT8D1, GLT8D2, GLUD1, GLYATL3, GLYCTK, GLYR1, GMCL1, GMDS, GMEB1, GMNN, GMPR, GMPR2, GMPS, GNA14, GNA15, GNAQ, GNAS,
GNB4, GNE, GNG2, GNL1, GNL2, GNL3, GNL3L, GNPNAT1, GNPTAB, GNPTG, GNRH1, GNS, GOLGA1, GOLGA2, GOLGA3, GOLGA4, GOLGA6B, GOLGA6L1, GOLGA6L4, GOLGA8A, GOLGA8S, GOLGB1, GOLM1, GOLM2, GOLT1A,
GOLT1B, GON4L, GOSR1, GP2, GPAA1, GPATCH1, GPATCH2L, GPATCH3, GPATCH4, GPBP1, GPBP1L1, GPC1, GPC4, GPC6, GPCPD1, GPI, GPKOW, GPLD1, GPM6A, GPNMB, GPR107, GPR108, GPR132, GPR143, GPR157,
GPR161, GPR35, GPR37, GPR63, GPRC5B, GPS1, GPS2, GPT, GPX1, GRAMD1A, GRAMD1B, GRAMD1C, GRAMD2B, GRAMD4, GRB14, GREB1, GRHL1, GRHL2, GRIA3, GRIK1, GRIK5, GRIPAP1, GRK3, GRK4, GRK5,
GRK6, GRM2, GRM3, GRM5, GRM8, GRN, GRSF1, GRWD1, GSAP, GSDMB, GSDMC, GSE1, GSK3A, GSTM3, GSTO2, GSTP1, GSTT1, GSTZ1, GTF2A2, GTF2B, GTF2E1, GTF2E2, GTF2H1, GTF2H2, GTF2H3,
GTF2H4, GTF2IRD1, GTF3A, GTF3C1, GTF3C2, GTF3C3, GTF3C6, GTPBP1, GTPBP10, GTPBP3, GTPBP4, GTPBP8, GUCA1B, GUCY1A1, GUCY1B1, GUCY2C, GUK1, GULP1, GYG1, GYG2, GYS1, GZMH, H1-10-AS1, H2AZ1, H2AZ2,
H6PD, HACD3, HACE1, HACL1, HACL2, HAGH, HAL, HAPLN3, HARS2, HAUS1, HAUS2, HAUS5, HAUS6, HAUS7, HAUS8, HAVCR1, HBP1, HBS1L, HCFC1R1, HCFC2, HCG9, HCK, HCLS1, HCN2, HCN3,
HCRTR1, HDAC1, HDAC10, HDAC11, HDAC3, HDAC4, HDAC5, HDAC6, HDAC7, HDAC9, HDC, HDGFL2, HDGFL3, HDLBP, HDX, HEATR1, HEATR5A, HEATR5B, HEATR6, HECTD1, HECTD4, HELQ, HELZ, HELZ2, HEMK2,
HEPH, HERC2, HERC3, HERC5, HERPUD1, HEXB, HEXD, HGFAC, HGH1, HGSNAT, HHAT, HHIP, HHIPL1, HHLA2, HIBADH, HIBCH, HID1, HIF1AN, HIGD1A, HINT1, HINT3, HIP1, HIP1R, HIPK2, HIPK3,
HIPK4, HIRA, HIRIP3, HIVEP2, HJURP, HK2, HLA-A, HLA-B, HLA-C, HLA-DMB, HLA-DPA1, HLA-DPB1, HLA-DQB1, HLA-DQB2, HLA-DRB1, HLA-DRB5, HLF, HLTF, HM13, HMBOX1, HMBS, HMCN1, HMG20A, HMGA1, HMGB1,
HMGCS2, HMGN3, HMGN5, HMGXB3, HMOX2, HNRNPA2B1, HNRNPA3, HNRNPAB, HNRNPC, HNRNPM, HNRNPR, HNRNPU, HNRNPUL1, HOMER2, HOMEZ, HOOK1, HOOK2, HOOK3, HORMAD1, HOTAIR, HOXA3, HOXC12, HOXC8, HOXD9, HP1BP3,
HPS3, HPS4, HPS5, HPX, HR, HRC, HRG, HRK, HROB, HS2ST1, HS3ST1, HSCB, HSD17B11, HSD17B12, HSD17B14, HSD17B2, HSD17B4, HSD17B6, HSD17B7, HSD3B7, HSDL2, HSF2, HSH2D, HSP90AA1, HSP90B1,
HSPA12A, HSPA14, HSPA4, HSPA5, HSPA8, HSPA9, HSPD1, HSPH1, HTATIP2, HTRA4, HTT, HYDIN, HYKK, HYOU1, IAH1, IARS1, IARS2, IBA57, IBSP, IBTK, ICA1L, ICAM1, ICAM2, ICAM3, ICAM5,
ICE1, ICE2, ICOSLG, ID1, ID4, IDE, IDH2, IDH3A, IDH3G, IDO2, IDUA, IFFO1, IFI27L2, IFI44L, IFI6, IFIH1, IFITM3, IFNAR1, IFNGR2, IFNLR1, IFRD1, IFT122, IFT20, IFT25, IFT46,
IFT52, IFT56, IFT57, IFT74, IFT81, IFT88, IFTAP, IGDCC3, IGDCC4, IGF1R, IGF2BP2, IGF2BP3, IGF2R, IGFBP3, IGFBP5, IGFL4, IGFN1, IGSF1, IGSF3, IGSF8, IGSF9, IK, IKBKE, IKZF1, IKZF2,
IKZF5, IL10, IL11RA, IL12RB2, IL13RA1, IL15RA, IL16, IL17RD, IL18BP, IL1A, IL1R1, IL1R2, IL1RN, IL2RA, IL31RA, IL33, IL34, IL36R, IL3RA, IL4R, IL6ST, IL7R, IL9R, ILF3, ILKAP,
IMMT, IMP4, IMPA1, IMPA2, IMPACT, IMPDH2, INCENP, ING4, INO80, INO80C, INPP4A, INPP4B, INPP5A, INPP5B, INPPL1, INSIG2, INSL6, INSR, INTS1, INTS10, INTS11, INTS13, INTS2, INTS3, INTS4,
INTS6L, INTS7, INTS8, INTS9, INTU, IP6K2, IPO11, IPO5, IPO7, IPO9, IQCB1, IQCE, IQCH, IQGAP1, IQGAP2, IQGAP3, IQSEC1, IRAK1, IRAK4, IREB2, IRF2, IRF3, IRF4, IRF5, IRF9,
IRX1, ITGA11, ITGA2, ITGA3, ITGA8, ITGA9, ITGAD, ITGAE, ITGAM, ITGAV, ITGAX, ITGB1BP1, ITGB2, ITGB4, ITGB6, ITGB8, ITGBL1, ITIH2, ITIH6, ITLN2, ITM2B, ITM2C, ITPA, ITPK1, ITPKC,
ITPR2, ITPR3, ITPRID2, ITSN1, IWS1, IYD, IZUMO4, JAG1, JAK1, JAK3, JAKMIP1, JAKMIP3, JAM2, JARID2, JCAD, JDP2, JHY, JMJD1C, JMJD8, JPT1, JPT2, JRK, JTB, JUP, KALRN,
KANK2, KANK4, KANSL1L, KANSL3, KAT14, KAT2A, KAT2B, KAT7, KAT8, KATNA1, KATNAL2, KATNB1, KCNAB1, KCNC2, KCNE3, KCNH2, KCNIP3, KCNK10, KCNK6, KCNMB3, KCNQ3, KCNS3, KCP, KCTD13, KCTD17,
KCTD18, KCTD21-AS1, KCTD3, KCTD5, KDELR1, KDELR3, KDM1A, KDM2A, KDM2B, KDM3A, KDM3B, KDM4A, KDM4C, KDM5A, KDM5C, KDM6A, KDR, KHDC4, KHDRBS1, KHDRBS3, KHK, KHNYN, KHSRP, KIAA0040, KIAA0319,
KIAA0513, KIAA0586, KIAA0825, KIAA0930, KIAA1191, KIAA1217, KIAA1549, KIAA1614, KIAA1755, KIAA2012, KIF11, KIF12, KIF13A, KIF13B, KIF14, KIF15, KIF16B, KIF17, KIF18B, KIF1A, KIF1B, KIF20A, KIF20B, KIF21A, KIF23,
KIF26B, KIF27, KIF2A, KIF2C, KIF3A, KIF3C, KIF4A, KIF5B, KIF7, KIF9, KIFAP3, KIFBP, KIFC1, KIFC2, KIFC3, KIN, KIR2DL3, KISS1R, KIT, KIZ, KLC1, KLC3, KLF12, KLF16, KLF17,
KLF3, KLF3-AS1, KLF4, KLF8, KLHDC10, KLHDC2, KLHDC3, KLHDC4, KLHL17, KLHL18, KLHL2, KLHL20, KLHL24, KLHL26, KLHL38, KLHL4, KLHL5, KLHL8, KLK5, KLK6, KLRB1, KLRC1, KLRD1, KLRG1, KMO,
KMT2C, KMT2E, KMT5C, KNOP1, KNTC1, KPNA2, KPNA3, KPNA4, KPNA5, KPNA6, KPNB1, KRABD4, KREMEN1, KRI1, KRR1, KRT17, KRT18, KRT19, KRT23, KRT3, KRT7, KRT75, KRT77, KSR2, KTN1,
KXD1, KYAT3, L3MBTL1, L3MBTL2, L3MBTL4, LACRT, LAD1, LAIR2, LAMA1, LAMA3, LAMB1, LAMB2, LAMB3, LAMC1, LAMC2, LAMC3, LAMP2, LAMP5, LANCL2, LAP3, LAPTM4A, LAPTM4B, LARGE1, LARGE2, LARP1,
LARP1B, LARP4B, LARP7, LARS2, LAS1L, LASP1, LASP1NB, LATS1, LAYN, LBHD1, LBR, LCLAT1, LCN2, LCN6, LCP1, LDAH, LDHD, LDLRAD1, LDLRAD3, LDLRAP1, LEF1, LEFTY2, LEKR1, LEMD2, LENG1,
LENG8, LEO1, LEPR, LEPROTL1, LETM1, LGALS12, LGALS3, LGALS3BP, LGALS8, LGALS9, LGALSL, LGI1, LGMN, LGR5, LHFPL6, LHX6, LHX9, LIFR, LIG1, LIG3, LILRA1, LILRA2, LILRA6, LILRB1, LILRB2,
LILRB3, LILRB4, LIMCH1, LIMK1, LIMK2, LIN37, LIN7B, LIN9, LINC00265, LINC00303, LINC00426, LINC00471, LINC00640, LINC00665, LINC00853, LINC00862, LINC00898, LINC00910, LINC00922, LINC00939, LINC00963, LINC01446, LINC01588, LINC01599, LINC01600,
LINC01619, LINC01776, LINC01845, LINC02145, LINC02610, LINC02724, LINC02864, LINC02880, LINC02891, LINC02898, LINC02908, LINC03006, LINC03042, LINC03124, LINGO2, LIPH, LIPI, LIPJ, LIPK, LIPN, LIPT2, LLGL1, LLGL2, LMAN2, LMBR1,
LMBR1L, LMCD1, LMF1, LMF2, LMNA, LMNB1, LMNTD2, LMO7, LMO7DN, LMTK1, LMTK2, LMTK3, LNPEP, LNPK, LOC100505912, LOC110485084, LOC111589215, LOC646736, LONRF2, LOXL1, LOXL1-AS1, LOXL4, LPCAT1, LPCAT2, LPIN2,
LPIN3, LPP, LRCH1, LRCH4, LRIG1, LRIG2, LRIG3, LRMDA, LRP1B, LRP2, LRP3, LRP5, LRRC1, LRRC15, LRRC23, LRRC27, LRRC28, LRRC32, LRRC34, LRRC36, LRRC37A3, LRRC37B, LRRC39, LRRC40, LRRC42,
LRRC43, LRRC45, LRRC46, LRRC49, LRRC57, LRRC73, LRRC74B, LRRC8C, LRRFIP1, LRRFIP2, LRRK1, LRRK2, LRRN2, LRSAM1, LSG1, LSM1, LSM2, LSM3, LSM5, LSP1, LSR, LSS, LTA, LTA4H, LTBP3,
LTBP4, LTC4S, LTF, LTK, LTV1, LUC7L, LUZP2, LVRN, LY6E, LY6K, LY86, LY9, LYAR, LYLDT1, LYN, LYPD2, LYPD3, LYPD5, LYPD6B, LYPLAL1, LYRM1, LYSMD3, LYST, LZTS1, LZTS3,
M1AP, MACF1, MACO1, MACROD1, MACROH2A2, MAD1L1, MAD2L2, MADCAM1, MAGEC3, MAGED1, MAGI1, MAGI2, MAGI3, MAGIX, MAGOH-DT, MAGT1, MAMDC4, MAN1B1, MAN1C1, MAN2A2, MAN2C1, MANSC4, MAP1B, MAP1S, MAP2,
MAP2K1, MAP2K2, MAP2K4, MAP2K5, MAP2K7, MAP3K1, MAP3K11, MAP3K12, MAP3K2, MAP3K4, MAP3K8, MAP3K9, MAP4K1, MAP4K2, MAP4K3, MAP4K4, MAP4K5, MAP6, MAP7, MAP7D3, MAPDA, MAPK11, MAPK12, MAPK14, MAPK15,
MAPK1IP1L, MAPK3, MAPK8, MAPK8IP2, MAPK8IP3, MAPKAP1, MAPKAPK5, MAPKBP1, MAPRE2, MAPT, MAPT-AS1, MARCHF1, MARCHF10, MARCHF6, MARF1, MARK1, MARK2, MARK3, MARK4, MARVELD3, MAST2, MAST3, MAST4, MAT2B, MATCAP1,
MATCAP2, MATK, MATN2, MATN4, MAU2, MBD1, MBD2, MBD4, MBD6, MBNL1, MBOAT2, MBOAT7, MBTD1, MBTPS1, MBTPS2, MCAM, MCCC1, MCCC2, MCF2L, MCHR2, MCL1, MCM10, MCM3AP, MCM6, MCM7,
MCM8, MCM9, MCMDC2, MCOLN1, MCOLN2, MCOLN3, MCPH1-DT, MCTP1, MCTP2, MCUB, MDFI, MDGA1, MDH1B, MDN1, MDS2, ME2, MEAF6, MEAK7, MECOM, MED1, MED10, MED12, MED12L, MED13, MED13L,
MED14, MED15, MED16, MED23, MED24, MED25, MED26, MED27, MED6, MED8, MEF2A, MEF2C, MEF2D, MEFV, MEG3, MEGF10, MEGF6, MEGF8, MEIKIN, MEIS2, MEIS3, MELK, MELTF, MEMO1, MEST

Disease: Breast Cancer, Familial
Identifier: DOID:9008952
Synonyms: familial cancer of breast
Parent terms: is a breast cancer
Child terms with annotated genes: Breast Cancer, Familial Male (1)
